Gene list: pou2f3
Organism: Homo sapiens
Source: Harmonizome dataset GeneRIF Biological Term Annotations
Set type: biological term
Association: gene-biological term associations from literature-supported statements describing functions of genes
Measurement: association by literature curation
POU class 2 homeobox 3. This gene encodes a member of the POU domain family of transcription factors. POU domain transcription factors bind to a specific octamer DNA motif and regulate cell type-specific differentiation pathways. The encoded protein is primarily expressed in the epidermis, and plays a critical role in keratinocyte proliferation and differentiation. The encoded protein is also a candidate tumor suppressor protein, and aberrant promoter methylation of this gene may play a role in cervical cancer. Alternatively spliced transcript variants encoding multiple isoforms have been observed for this gene. [provided by RefSeq, Sep 2011] (NCBI Entrez Gene Database, 25833)

Genes (2):
OPRD1, POU2F3
